3M syndrome 2
Homo sapiens, GenCC gene-disease validity submissions

Identifier: MONDO:0013039

Genes (1):
- OBSL1 (obscurin like cytoskeletal adaptor 1): strong (autosomal recessive, Ambry Genetics); strong (autosomal recessive, Labcorp Genetics (formerly Invitae)) PMID:610991 PMID:19481195; definitive (autosomal recessive, G2P) PMID:19481195; strong (autosomal recessive, PanelApp Australia) PMID:19481195 PMID:19877176
